PD231752
Homo sapiens, Probes & Drugs

Targets (5):
- THRB (thyroid hormone receptor beta): biochemical pActivity 7.6
- ALDH1A1 (aldehyde dehydrogenase 1 family member A1): biochemical pActivity 4.45
- RORC (RAR related orphan receptor C): biochemical pActivity 5.15
- HPGD (15-hydroxyprostaglandin dehydrogenase): biochemical pActivity 4.6
- KDM4E (lysine demethylase 4E): biochemical pActivity 4.5
